Acquired Von Willebrand syndrome
Homo sapiens, Enrichr library Rare Diseases GeneRIF ARCHS4 Predictions

Set type: genes associated with a disease
Resource: https://www.ncbi.nlm.nih.gov/gene/about-generif

Genes (200):
ABLIM3 ACRBP ACVRL1 AGBL5 AKAP19 ALOX12 ANKRD55 ANO2 ANO6 AQP10 ARHGAP18 ARHGAP6 BEND2 BMP6 CA2 CABP5 CAPN11 CATSPER1 CAVIN2 CD226 CDH5 CETP CFAP161 CLEC1B CMTM5
CNST CPNE5 CTD-3214H19.16 CTDSPL CTSA CXCR2P1 DAMA-236L13.19 DAPP1 DCLRE1A DDX11L1 DDX11L10 DDX11L16 DDX11L2 DDX11L5 DDX11L9 DYTN E2F6P4 EFCAB13 EFHC2 EHD3 ELOVL7 ENKUR ESAM F13A1 FAXDC2
FO538757.2 FRMD3 GAS2L1 GFI1B GGTA1P GLRA4 GLYATL1P1 GNG11 GP1BA GP6 GP9 GPR55 GRAP2 GSTA6P H1-6 H2AC6 H3C10 HACD4 HSD17B3 HSPG2 ICAM2 ILK ITGA2B ITGB3 KIF28P
KIF2A LEPROT LGALS12 LIMS1 LIMS3 LPAR5 LRRC32 LSMEM1 LY6G6D LY6G6E LY6G6F MAP3K7CL MARCHF2 MAX MBNL1 MCTP1 METTL21EP MFAP3L MFSD1 MINDY1 MIR1199 MLH3 MMD MMRN1 MORC1
MPIG6B MPP1 MTPN NAT8B NCBP2L NCOA4 NT5C3A NT5M OST4 P2RY12 PCGF5 PDE6H PDLIM1 PDZK1IP1 PEAR1 PECAM1 PF4 PF4V1 PGRMC1 PIP4P2 PKHD1L1 PLA2G12A PPBP PPBPP2 PRKAR2B
PRSS50 PRUNE1 PSTPIP2 PTCRA PTGS1 PTP4A2P2 PTPN12 PTPN18 PTPRB PXT1 RAB27B RAB31 RAB4A RABGAP1L RGS10 RGS18 RGS6 ROBO4 RP11-1113L8.6 RP11-1180F24.1 RP11-142C4.4 RP11-142C4.5 RP11-203M5.6 RP11-544M22.13 RP11-578F21.9
RP11-632K20.7 RP3-370M22.8 RPL23AP7 RRM2P3 RSU1 RUFY1 SCFD2 SCGB1C1 SCGB1C2 SELP SH3BGRL2 SH3TC2 SKAP2 SLA2 SLFN14 SMIM5 SMOX SNAP23 SPDYC SPX STOM STX11 TAGLN2 TAL1 THEM5
TIE1 TLN1 TLR5 TM6SF1 TMEM140 TMEM40 TMEM91 TNFSF4 TRAPPC1 TRBV7-4 TRBV7-5 TREML1 TRIM40 TRIM58 TSPAN33 TUBA4A TUBA8 TUBB1 UBXN11 VCL VSIG2 WHAMMP2 XK XXBAC-BPG32J3.20 ZNF185
